# axis

Organism: Homo sapiens
Source: Harmonizome dataset GeneRIF Biological Term Annotations
Set type: biological term
Association: gene-biological term associations from literature-supported statements describing functions of genes
Measurement: association by literature curation

The main trunk of a plant; specifically: a primary plant axis that develops buds and shoots instead of roots. (BRENDA Tissue and Enzyme Source Ontology, BTO_0001300)

Genes (839):
AANAT, ABCA1, ABCC6, ABI1, ACE, ACE2, ACKR3, ACSL5, ACSS2, ACVR1, ADAM17, ADAM9, ADIPOQ, ADORA2B, ADRA2A, AGER, AGK, AGT, AHSA1, AKAP13, AKR1C1, AKT1, AKT2, ALCAM, ALK,
ANGPT1, ANGPT2, ANGPTL4, ANXA1, ANXA2, ANXA2R, APBA3, APC, APLN, APOA1, APOE, AQP2, AQP3, AR, ARF6, ARIH2, ARNT, ARRB1, ASMT, ATM, ATP6AP2, AURKA, AURKB, AVP, AVPR1A,
AXIN2, B2M, BAX, BBC3, BCAR1, BCAR3, BCL2L1, BCL2L11, BCL6, BCR, BDNF, BGLAP, BIRC3, BMI1, BMP2, BMP4, BMP7, BMPR2, BRCA1, BST1, BST2, BTRC, C3, C3AR1, C4B,
C5AR1, CA2, CALCR, CAMP, CARD10, CBL, CCDC88A, CCKBR, CCL1, CCL11, CCL15, CCL17, CCL2, CCL20, CCL22, CCL3, CCL3L1, CCL5, CCN1, CCN2, CCNA2, CCND1, CCR1, CCR2, CCR5,
CCR6, CCR8, CD14, CD164, CD200, CD200R1, CD209, CD27, CD274, CD28, CD2AP, CD36, CD38, CD40, CD40LG, CD44, CD47, CD70, CD82, CD83, CDC25B, CDC42, CDH1, CDH13, CDH2,
CDH5, CDK2, CDK4, CDK5, CDKL5, CDKN1A, CDKN1B, CDKN2A, CDKN3, CEACAM6, CEBPA, CEBPD, CEP55, CEP57, CHEK1, CHEK2, CHST6, CITED2, CLASP1, CLCNKA, CLEC2B, CLU, CMKLR1, COL11A1, COP1,
COTL1, CREB1, CRHR1, CRTC1, CRTC2, CRYAA, CSF1R, CSF3, CSNK2A1, CTNNA1, CTNNAL1, CTNNB1, CTNNBIP1, CTSD, CTSK, CTSV, CX3CL1, CX3CR1, CXCL10, CXCL12, CXCL13, CXCL14, CXCL16, CXCL8, CXCR1,
CXCR2, CXCR3, CXCR4, CXCR5, CXCR6, CYBB, CYLD, CYP19A1, DAPK1, DCN, DDHD1, DDR1, DEFB103B, DEPDC1B, DESI2, DIABLO, DIAPH3, DKK1, DLC1, DMBT1, DNAJB1, DNMT1, DPP4, DPYSL2, DUSP1,
E2F1, E2F3, EDIL3, EDN1, EDN3, EDNRA, EDNRB, EEF1A2, EFEMP1, EGF, EGFR, EGLN1, EGLN3, EGR1, EGR4, EIF3M, EIF4E, ELAVL1, ELF4, ENPP2, ENTPD1, EPAS1, EPHB2, EPHB4, EPO,
ERBB2, ERBB3, ERG, ESR1, ESR2, ESRRA, ETS1, ETV4, EYA2, EZH2, F2RL1, F3, F7, F8, FASN, FBXO11, FBXO5, FBXW7, FBXW8, FERMT3, FGF2, FGF23, FGFR1, FGFR2, FGFR3,
FGFR4, FKBP5, FLNB, FLT1, FLT3, FLT3LG, FLT4, FN1, FOS, FOSL1, FOXA2, FOXM1, FOXO1, FOXO3, FOXP3, FRS2, FRS3, FSHB, FTL, FTO, FZD8, GAB1, GABRP, GAL, GALR1,
GAS6, GATA1, GATA3, GCHFR, GCLM, GDF2, GH1, GH2, GHR, GHRH, GHRL, GHSR, GIP, GLI2, GLI3, GLP1R, GMCL1, GMNN, GNA13, GP6, GPER1, GPR55, GPX1, GRN, GSK3B,
H19, H3-4, HACE1, HAVCR1, HBB, HBEGF, HDAC1, HDAC7, HES1, HFE, HGF, HIF1A, HIF1AN, HIPK2, HLA-B, HMGA1, HMGA2, HMGB1, HMMR, HMOX1, HNF4A, HNRNPD, HOXA10, HOXB7, HPSE,
HSD11B1, HSF1, HSP90AA1, HSPA14, HSPA4, HSPB1, HTR2C, ICOS, ID1, ID3, ID4, IDO1, IFNA2, IFNB1, IFNG, IFNGR1, IGF1, IGF1R, IGF2, IGFBP1, IGFBP3, IKBKB, IL10, IL12A, IL12B,
IL13, IL15, IL17A, IL17F, IL19, IL1B, IL1R1, IL1RN, IL2, IL21, IL22, IL23A, IL2RA, IL32, IL33, IL33R, IL6, IL6R, IL7R, IL9, ILK, INHBB, INS, INSL3, IQSEC1,
IRF1, ISCU, ISL1, ITCH, ITGA2, ITGA4, ITGAV, ITGB1, ITGB3, ITPR1, ITPR2, ITPR3, JAG1, JAK2, JUN, JUNB, KCNN3, KDM6B, KDR, KEAP1, KIF3A, KISS1, KISS1R, KIT, KITLG,
KL, KLF4, KLF5, KLK3, KLRF1, KMT2A, KMT5A, KRAS, LAIR2, LAT, LATS2, LCN2, LEF1, LEP, LEPR, LGALS3BP, LHX6, LIMK1, LIN28A, LIN28B, LIPH, LITAF, LPAR1, LPL, LRP2,
LRP5, LYN, MALAT1, MAP1LC3B, MAP2K1, MAP3K11, MAP3K12, MAP3K7, MAP4, MAPK1, MAPK14, MAPK3, MAPK8, MAPKAP1, MAPT, MAS1, MAVS, MB, MC2R, MCL1, MDK, MDM2, MDM4, MECOM, MED1,
MEP1B, MEPE, MERTK, MET, MID1, MIF, MIR1-1, MIR101-1, MIR10B, MIR124-1, MIR126, MIR128-1, MIR129-2, MIR130A, MIR130B, MIR132, MIR140, MIR141, MIR148B, MIR150, MIR155, MIR15A, MIR17HG, MIR185, MIR187,
MIR193A, MIR195, MIR196B, MIR199A1, MIR204, MIR20A, MIR21, MIR210, MIR212, MIR214, MIR217, MIR218-1, MIR218-2, MIR221, MIR223, MIR224, MIR24-1, MIR2909, MIR296, MIR30A, MIR320A, MIR335, MIR34A, MIR376C, MIR429,
MIR451A, MIR494, MIR506, MIR577, MIR675, MIR93, MIR96, MITF, MKNK1, MKRN3, MLXIP, MMD, MMP1, MMP14, MMP2, MMP7, MMP9, MOG, MORC2, MPL, MRPL13, MRTFB, MS4A2, MSLN, MTNR1A,
MTOR, MYB, MYC, MYCN, MYLIP, MYLK2, NAA10, NAMPT, NANOG, NBN, NCOA2, NCOA3, NCR3, NDC80, NEDD4, NEDD9, NFAT5, NFATC1, NFATC2, NFATC4, NFE2L2, NFIA, NFKB1, NGF, NGFR,
NHEJ1, NLRP3, NMU, NOD1, NOD2, NOP53, NOS3, NOTCH1, NOTCH2, NOX4, NPS, NPY, NR0B1, NR1H2, NR1H3, NR2C2, NR3C1, NR3C2, NR4A2, NRG1, NRG3, NRP1, NRP2, NSD2, NSMF,
NTF4, NTRK1, NTRK2, NUMB, NUPR1, NXPH1, OGFR, OLR1, OPRM1, OPTN, OXT, OXTR, P2RX1, P2RX7, PACS2, PAK1, PARP1, PARP9, PAX6, PCBP2, PCDH10, PDCD1, PDGFB, PDGFD, PDGFRB,
PDK1, PDLIM2, PDX1, PEBP1, PECAM1, PELP1, PGR, PHEX, PHLPP1, PIK3CA, PIK3CG, PIK3R3, PIM1, PIN1, PKD1, PLA2G2A, PLAU, PLAUR, PLCG1, PLCG2, PLK1, PLK3, PLSCR1, PLXNB1, PMAIP1,
POLR2A, POMC, PON1, POU3F2, POU5F1, PPARD, PPARG, PPARGC1A, PPP1CA, PPP1CC, PPP1R13L, PPP2CA, PPY, PRDM1, PRDX4, PRKAA1, PRKAB1, PRKCD, PRKCE, PRKCI, PRKCQ, PRKDC, PRL, PROK2, PROKR2,
PSAP, PTEN, PTGER3, PTGER4, PTGES, PTGS2, PTK2, PTK7, PTPN1, PTPN11, PTPN6, PXN, PYY, RAB5A, RAC1, RACK1, RAF1, RAN, RAP1A, RARRES2, RB1, RBBP8, RBM7, RECK, REL,
RELA, REN, REST, RHOA, RHOD, RIPK2, ROBO1, ROCK1, ROR2, RPS27, RPS6KA3, RPS6KB1, RUNX2, RXRA, S100A2, S100A8, S1PR1, S1PR2, S1PR3, SATB1, SCAP, SCRIB, SDC1, SEMA4D, SERPINA6,
SERPINE1, SERPINF1, SFN, SFPQ, SH3KBP1, SHH, SIAH2, SIGLEC14, SIRPA, SIRT1, SKP2, SLC12A6, SLC16A10, SLC37A4, SLC40A1, SLC6A4, SLC9A1, SLCO1C1, SLIT2, SMAD1, SMAD2, SMAD3, SMAD4, SNAI1, SNAI2,
SOD1, SOD2, SORT1, SOST, SOX2, SOX3, SOX4, SPDEF, SPOP, SPP1, SQSTM1, SRC, SREBF1, SRF, SRXN1, SST, ST14, ST2, STAT1, STAT3, STAT5B, STAT6, STK11, STK38, STK38L,
STK39, SUMO1, TAB1, TAB2, TAC3, TACR3, TACSTD2, TBX1, TBX21, TCF3, TCF7, TCF7L2, TEK, TERF2IP, TERT, TF, TGFB1, TGFBI, TGFBR1, TGFBR2, TGFBR3, TGM2, THBD, THBS1, THYN1,
TIAM1, TICAM1, TIMP3, TLR2, TLR3, TLR4, TLR9, TNC, TNF, TNFRSF10B, TNFRSF11A, TNFRSF11B, TNFRSF12A, TNFRSF8, TNFSF11, TNFSF12, TNFSF15, TOPBP1, TP53, TP53INP1, TP63, TP73, TPD52, TPH1, TRIB2,
TRIO, TRIP12, TSC1, TSC2, TSGA10, TSLP, TTC8, TTK, TUFM, TWIST1, TXNIP, UBE2I, UCP2, USP1, VASP, VAV1, VAV2, VAV3, VEGFA, VEGFC, VEGFD, VHL, VIPR2, VLDLR, WNT1,
WNT5A, WNT7A, WT1, WTAP, WWC1, XDH, XPO1, XRCC4, YAP1, YY1, ZEB1, ZEB2, ZNF396, ZYX
